# GOBP_NEGATIVE_REGULATION_OF_MUSCLE_CELL_APOPTOTIC_PROCESS

Organism: Mus musculus
Source: MSigDB 2026.2.Mm, GO biological process

negative regulation of muscle cell apoptotic process

Members (74):
- Hsf1 (heat shock factor 1)
- Igf1r (insulin-like growth factor I receptor)
- Mapk7 (mitogen-activated protein kinase 7)
- Acot1 (acyl-CoA thioesterase 1)
- Nupr1 (nuclear protein transcription regulator 1)
- Atg7 (autophagy related 7)
- Esr1 (estrogen receptor 1 (alpha))
- Igf1 (insulin-like growth factor 1)
- Pik3r1 (phosphoinositide-3-kinase regulatory subunit 1)
- Adrb2 (adrenergic receptor, beta 2)
- Dipk2a (divergent protein kinase domain 2A)
- Hspb6 (heat shock protein family B (small) member 6)
- Map2k5 (mitogen-activated protein kinase kinase 5)
- Ppp1r10 (protein phosphatase 1, regulatory subunit 10)
- Ptk2b (PTK2 protein tyrosine kinase 2 beta)
- Slc7a5 (solute carrier family 7 (cationic amino acid transporter, y+ system), member 5)
- Rbpj (recombination signal binding protein for immunoglobulin kappa J region)
- Cftr (CF transmembrane conductance regulator)
- Sirt4 (sirtuin 4)
- Pdpk1 (3-phosphoinositide dependent protein kinase 1)
- Hmox1 (heme oxygenase 1)
- Stub1 (STIP1 homology and U-Box containing protein 1)
- Bag3 (BCL2-associated athanogene 3)
- Ghrh (growth hormone releasing hormone)
- Hspa8 (heat shock protein family A (Hsp70) member 8)
- Lifr (LIF receptor alpha)
- Lypd3 (Ly6/Plaur domain containing 3)
- Sirt1 (sirtuin 1)
- Notch1 (notch 1)
- Gria4 (glutamate receptor, ionotropic, AMPA4 (alpha 4))
- Nol3 (nucleolar protein 3 (apoptosis repressor with CARD domain))
- Pax8 (paired box 8)
- Nfe2l2 (nuclear factor, erythroid derived 2, like 2)
- Apoh (apolipoprotein H)
- Adcyap1 (adenylate cyclase activating polypeptide 1)
- Sfrp2 (secreted frizzled-related protein 2)
- Tbx1 (T-box 1)
- Bcl2 (B cell leukemia/lymphoma 2)
- Ilk (integrin linked kinase)
- Cflar (CASP8 and FADD-like apoptosis regulator)
- Hmgcr (3-hydroxy-3-methylglutaryl-Coenzyme A reductase)
- Nkx2-5 (NK2 homeobox 5)
- Npm1 (nucleophosmin 1)
- Jak2 (Janus kinase 2)
- Gch1 (GTP cyclohydrolase 1)
- Hand2 (heart and neural crest derivatives expressed 2)
- Dnmt1 (DNA methyltransferase 1)
- Rapgef3 (Rap guanine nucleotide exchange factor (GEF) 3)
- Gsk3b (glycogen synthase kinase 3 beta)
- Erbb4 (erb-b2 receptor tyrosine kinase 4)
- Myocd (myocardin)
- Cav1 (caveolin 1, caveolae protein)
- Qki (quaking, KH domain containing RNA binding)
- Atp5if1 (ATP synthase inhibitory factor subunit 1)
- Gata4 (GATA binding protein 4)
- Sirt5 (sirtuin 5)
- Arrb2 (arrestin, beta 2)
- Edn1 (endothelin 1)
- Slc25a4 (solute carrier family 25 (mitochondrial carrier, adenine nucleotide translocator), member 4)
- Mfn2 (mitofusin 2)
- Rgl2 (ral guanine nucleotide dissociation stimulator-like 2)
- Ambra1 (autophagy/beclin 1 regulator 1)
- Zc3h12a (zinc finger CCCH type containing 12A)
- Gpr35 (G protein-coupled receptor 35)
- Agtr1a (angiotensin II receptor, type 1a)
- Nrg1 (neuregulin 1)
- Mdk (midkine)
- Hey2 (hairy/enhancer-of-split related with YRPW motif 2)
- Trip10 (thyroid hormone receptor interactor 10)
- Mrtfa (myocardin related transcription factor A)
- Hsp90aa1 (heat shock protein 90, alpha (cytosolic), class A member 1)
- Lrp6 (low density lipoprotein receptor-related protein 6)
- Alox12 (arachidonate 12-lipoxygenase)
- Pcmt1 (protein-L-isoaspartate (D-aspartate) O-methyltransferase 1)

Exact source: GO:0010656
